Psychrobacter sp. TAD1: curated Gene Ontology annotations
Source: UniProt-GOA
Evidence codes: IMP mutant phenotype; ISS sequence or structural similarity

cytoplasm (cellular component, GO:0005737)
- gdhA (NADP-specific glutamate dehydrogenase): located in, ISS

L-glutamate dehydrogenase (NADP+) activity (molecular function, GO:0004354)
- gdhA: enables, IMP PMID:10601858

L-glutamate biosynthetic process (biological process, GO:0097054)
- gdhA: involved in, IMP PMID:10601858
